Disease: retinitis pigmentosa 65
Species: Homo sapiens
Database: GenCC gene-disease validity submissions
Identifier: MONDO:0800352

Genes (1):
- CDHR1 (cadherin related family member 1): definitive (autosomal recessive, ClinGen) PMID:20087419 PMID:20805371
